# Dab2 (disabled 2, mitogen-responsive phosphoprotein)

Organism: Mus musculus
Source: TFLink, small- and large-scale evidence

Targets (1):
- Axin1 (axin 1)
